Organism: Caenorhabditis elegans
Source: WormEnrichr library Phenotypes WormBase 2018
Set type: genes associated with a phenotype

Genes (9):
- egl-4 (cGMP-dependent protein kinase;cGMP-dependent protein kinase egl-4)
- gcy-28 (Receptor-type guanylate cyclase gcy-28)
- dgk-1 (Diacylglycerol kinase)
- unc-44 (AO66 ankyrin;Ankyrin-2;Trans-sialidase;UNC-44;ZU5 domain-containing protein)
- itr-1 (Inositol 1,4,5-trisphosphate receptor itr-1)
- nsy-1 (Mitogen-activated protein kinase kinase kinase nsy-1;mitogen-activated protein kinase kinase kinase)
- ceh-36 (Homeobox protein ceh-36)
- inx-19 (Innexin-19)
- pkc-1 (Protein kinase C;Protein kinase C-like 1B)

Gene list: benzaldehyde chemotaxis variant WBPhenotype:0001468
